# sarcolemma

Organism: Homo sapiens
Source: miEAA, miRPathDB GO Cellular component mature

microRNAs (1):
hsa-miR-9-3p
